GOCC_OUTER_MITOCHONDRIAL_MEMBRANE_PROTEIN_COMPLEX
Homo sapiens, MSigDB 2026.2.Hs, GO cellular component

outer mitochondrial membrane protein complex

Exact source: GO:0098799

Members (24):
- TRABD (TraB domain containing)
- HSPA9 (heat shock protein family A (Hsp70) member 9)
- MTX1 (metaxin 1)
- MICOS13 (mitochondrial contact site and cristae organizing system subunit 13)
- SAMM50 (SAMM50 sorting and assembly machinery component)
- APOOL (apolipoprotein O like)
- TOMM7 (translocase of outer mitochondrial membrane 7)
- TOMM20L (translocase of outer mitochondrial membrane 20 like)
- CHCHD3 (coiled-coil-helix-coiled-coil-helix domain containing 3)
- TOMM22 (translocase of outer mitochondrial membrane 22)
- CHCHD6 (coiled-coil-helix-coiled-coil-helix domain containing 6)
- TOMM40L (translocase of outer mitochondrial membrane 40 like)
- IMMT (inner membrane mitochondrial protein)
- TOMM20 (translocase of outer mitochondrial membrane 20)
- TOMM70 (translocase of outer mitochondrial membrane 70)
- MTX3 (metaxin 3)
- APOO (apolipoprotein O)
- MTX2 (metaxin 2)
- TOMM40 (translocase of outer mitochondrial membrane 40)
- TOMM5 (translocase of outer mitochondrial membrane 5)
- MUL1 (mitochondrial E3 ubiquitin protein ligase 1)
- TOMM6 (translocase of outer mitochondrial membrane 6)
- MFN1 (mitofusin 1)
- MICOS10 (mitochondrial contact site and cristae organizing system subunit 10)
